GO term: CatSper complex
Species: Macaca mulatta
Database: Gene Ontology annotations
Description: A sperm-specific voltage-gated calcium channel that controls the intracellular calcium ion concentration and, thereby, the swimming behavior of sperm. Consists of a heteromeric tetramer surrounding a calcium ion- selective pore. May also contain additional auxiliary subunits.
Identifier: GO:0036128
Synonyms: CATSPER channel; CatSper channel complex
Parent terms: is a voltage-gated calcium channel complex
Aspect: cellular component
Evidence codes: IBA biological aspect of ancestor; IEA electronic annotation

Genes annotated directly (2):
- CATSPER2 (cation channel sperm associated 2): part of, IEA
- EFCAB9 (EF-hand calcium binding domain 9): part of, IEA

Genes annotated directly: part of, IBA; IEA (7):
- CATSPER3 (cation channel sperm associated 3)
- CATSPERZ (catsper channel auxiliary subunit zeta)
- CATSPER1 (cation channel sperm associated 1)
- CATSPERB (cation channel sperm associated auxiliary subunit beta)
- CATSPER4 (cation channel sperm associated 4)
- CATSPERG (cation channel sperm associated auxiliary subunit gamma)
- CATSPERE (catsper channel auxiliary subunit epsilon)
